Organism: Homo sapiens
Source: GenCC gene-disease validity submissions

Genes (1):
- NIN (ninein): limited (autosomal recessive, Ambry Genetics); limited (unknown, Labcorp Genetics (formerly Invitae)) PMID:22933543 PMID:23665482; limited (autosomal recessive, PanelApp Australia) PMID:22933543; supportive (autosomal recessive, Orphanet) PMID:22933543

Disease: Seckel syndrome 7
Identifier: MONDO:0013922
